Organism: Homo sapiens
Source: Harmonizome dataset GO Biological Process Annotations 2023
Set type: biological process
Association: gene-biological process associations from curated gene annotations
Measurement: association by literature curation

Genes (10):
- B3GALT6 (beta-1,3-galactosyltransferase 6)
- HEXA (hexosaminidase subunit alpha)
- CHST9 (carbohydrate sulfotransferase 9)
- B4GALT7 (beta-1,4-galactosyltransferase 7)
- CLN6 (CLN6 transmembrane ER protein)
- XYLT2 (xylosyltransferase 2)
- XYLT1 (xylosyltransferase 1)
- HEXB (hexosaminidase subunit beta)
- GAL3ST3 (galactose-3-O-sulfotransferase 3)
- CHIA (chitinase acidic)

Gene list: aminoglycan metabolic process
The chemical reactions and pathways involving aminoglycans, any polymer containing amino groups that consists of more than about 10 monosaccharide residues joined to each other by glycosidic linkages. (Gene Ontology, GO_0006022)
Link: http://amigo.geneontology.org/amigo/term/GO_0006022
